VCP-NSFL1C complex
Gallus gallus, Gene Ontology annotations

A protein complex between the ATPase VCP (p97) and its cofactor p47 (NSFL1C). In human, the protein complex consists of one homotrimer of NSFL1C/p47 per homohexamer of VCP/p97.

Identifier: GO:1990730
Synonyms: p97-p47 complex
Parent terms: is a protein-containing complex; part of cytoplasm
Aspect: cellular component
Evidence codes: IBA biological aspect of ancestor; IEA electronic annotation

Genes annotated directly (1):
- NSFL1C (NSFL1 cofactor): part of, IBA; IEA
